chiasma assembly
Canis lupus familiaris, Gene Ontology annotations

The cell cycle process in which a connection between chromatids assembles, indicating where an exchange of homologous segments has taken place by the crossing-over of non-sister chromatids.

Identifier: GO:0051026
Parent terms: is a cellular component assembly; is a meiotic cell cycle process; part of homologous chromosome pairing at meiosis; part of reciprocal meiotic recombination
Aspect: biological process
Evidence codes: IBA biological aspect of ancestor; IEA electronic annotation

Genes annotated directly (3):
- SYCP1 (synaptonemal complex protein 1): involved in, IEA
- RNF212B (ring finger protein 212B): involved in, IEA
- MSH5 (mutS homolog 5): involved in, IBA; IEA
